Organism: Mus musculus
Source: miEAA, GO Annotations indirect mature

microRNAs (40):
mmu-miR-105, mmu-miR-106b-5p, mmu-miR-10b-5p, mmu-miR-1195, mmu-miR-1199-5p, mmu-miR-124-3p, mmu-miR-129-1-3p, mmu-miR-129-2-3p, mmu-miR-129-5p, mmu-miR-139-5p, mmu-miR-141-3p, mmu-miR-150-5p, mmu-miR-17-5p, mmu-miR-1896, mmu-miR-1971, mmu-miR-1981-5p, mmu-miR-200b-3p, mmu-miR-200c-3p, mmu-miR-20a-5p, mmu-miR-291a-3p, mmu-miR-291b-3p, mmu-miR-294-3p, mmu-miR-295-3p, mmu-miR-302a-3p, mmu-miR-302b-3p,
mmu-miR-302d-3p, mmu-miR-3064-5p, mmu-miR-3082-5p, mmu-miR-3085-3p, mmu-miR-3089-5p, mmu-miR-3110-5p, mmu-miR-324-3p, mmu-miR-466d-5p, mmu-miR-466i-5p, mmu-miR-466k, mmu-miR-466l-5p, mmu-miR-5101, mmu-miR-5125, mmu-miR-5127, mmu-miR-5135

microRNA set: cellular response to UV-B (GO:0071493)
